# HTR2C

Organism: Homo sapiens
Source: Harmonizome dataset Pathway Commons Protein-Protein Interactions
Set type: interacting protein
Association: protein-protein associations from low-throughput or high-throughput protein-protein interaction data
Measurement: association by data aggregation

5-hydroxytryptamine (serotonin) receptor 2C, G protein-coupled. This gene encodes a seven-transmembrane G-protein-coupled receptor. The encoded protein responds to signaling through the neurotransmitter serotonin. The mRNA of this gene is subject to multiple RNA editing events, where adenosine residues encoded by the genome are converted to inosines. RNA editing is predicted to alter the structure of the second intracellular loop, thereby generating alternate protein forms with decreased ability to interact with G proteins. Abnormalities in RNA editing of this gene have been detected in victims of suicide that suffer from depression. In addition, naturally-occuring variation in the promoter and 5' non-coding and coding regions of this gene may show statistically-significant association with mental illness and behavioral disorders. Alternative splicing results in multiple different transcript variants. [provided by RefSeq, Jan 2015] (NCBI Entrez Gene Database, 3358)

Genes (8):
- APBA1 (amyloid beta precursor protein binding family A member 1)
- ARRB2 (arrestin beta 2)
- CALM1 (calmodulin 1)
- DLG4 (discs large MAGUK scaffold protein 4)
- GNAQ (G protein subunit alpha q)
- LIN7C (lin-7 cell polarity scaffold C)
- MPDZ (multiple PDZ domain crumbs cell polarity complex component)
- SNTA1 (syntrophin alpha 1)

Link: http://www.ncbi.nlm.nih.gov/gene/3358
